Disease: type I complement component 8 deficiency
Species: Danio rerio
Database: Alliance of Genome Resources disease annotations
Description: A complement deficiency that is characterized by deficiency of the alpha subunit of complement protein 8, which causes increased susceptibility to recurrent bacterial infections, especially to Neisseria meningitidis, and has material basis in autosomal recessive inheritance of mutation in the C8A gene, which produces the alpha subunit of complement component 8 important in forming membrane attack complexes.
Identifier: DOID:0060301
Synonyms: C8AG DEFICIENCY; C8 ALPHA-GAMMA DEFICIENCY; C8A-RELATED CONDITION; C8D1; C8 deficiency type I
Parent terms: is a hypersensitivity reaction type III disease; is a complement deficiency
Evidence codes: IEA electronic annotation

Associated genes (1):
- c8a (complement C8 alpha chain): implicated via orthology, IEA based on C8A (Hsa)
